GO term: regulation of epidermal cell differentiation
Species: Caenorhabditis elegans
Database: Gene Ontology annotations
Description: Any process that modulates the frequency, rate or extent of epidermal cell differentiation.
Identifier: GO:0045604
Parent terms: is a regulation of epithelial cell differentiation; is a regulation of epidermis development
Regulates: regulates epidermal cell differentiation
Aspect: biological process
Evidence codes: IMP mutant phenotype

Genes annotated directly (3):
- frk-1 (Fer-related kinase 1): involved in, IMP PMID:15958510
- lin-41 (Protein lin-41): involved in, IMP PMID:10882102
- pash-1 (DRBM domain-containing protein): involved in, IMP PMID:15531879
